membrane raft
Candida tropicalis MYA-3404, Gene Ontology annotations

Any of the small (10-200 nm), heterogeneous, highly dynamic, sterol- and sphingolipid-enriched membrane domains that compartmentalize cellular processes. Small rafts can sometimes be stabilized to form larger platforms through protein-protein and protein-lipid interactions.

Identifier: GO:0045121
Synonyms: lipid raft
Parent terms: is a membrane microdomain
Child terms with annotated genes: plasma membrane raft (3)
Aspect: cellular component
Evidence codes: IEA electronic annotation

Genes annotated directly: located in, IEA (6):
QDR1, PHR1, RTA2, PMA1, CTRG_02606, QDR2

Further genes annotated to more specific terms (3):
- CTRG_01589 (non-specific serine/threonine protein kinase)
- FMP45 (Fmp45p)
- SUR7 (Sur7p)
